Curated Gene Ontology annotations of one organism (part 2 of 4)
Evidence codes: EXP inferred from experiment; IC inferred by curator; IDA direct assay; IGI genetic interaction; IMP mutant phenotype; IPI physical interaction; ISS sequence or structural similarity; TAS traceable author statement

DNA-binding transcription factor activity (molecular function, GO:0003700)
- CDX2: enables, ISS
- Lhx1: enables, ISS
- TCF3: enables, ISS

DNA-binding transcription factor activity, RNA polymerase II-specific (molecular function, GO:0000981)
- TCF15: enables, ISS
- NFIB: enables, ISS
- TP53: enables, ISS

DNA-binding transcription factor binding (molecular function, GO:0140297)
- TCF3: enables, ISS

E-box binding (molecular function, GO:0070888)
- TCF12 (Transcription factor 12): enables, ISS
- TCF15: enables, ISS
- TCF3: enables, IDA PMID:11171123
- NEUROD1 (Neurogenic differentiation factor 1): enables, ISS
- ZEB1: enables, ISS
- BMAL1: enables, ISS

FAD diphosphatase activity (molecular function, GO:0047884)
- FLAD1: enables, ISS

FMN adenylyltransferase activity (molecular function, GO:0003919)
- FLAD1: enables, ISS

G protein activity (molecular function, GO:0003925)
- RAB13: enables, ISS
- RAB2A: enables, ISS
- RAB3B: enables, ISS

G protein-coupled receptor kinase activity (molecular function, GO:0004703)
- GRK2: enables, ISS

G-protein activated inward rectifier potassium channel activity (molecular function, GO:0015467)
- KCNJ6 (G protein-activated inward rectifier potassium channel 2): enables, ISS

GDP phosphatase activity (molecular function, GO:0004382)
- ENTPD5: enables, ISS

GTP binding (molecular function, GO:0005525)
- HRAS: enables, ISS
- RAB13: enables, ISS
- TUFM: enables, ISS

GTPase activity (molecular function, GO:0003924)
- P86234 (Tubulin alpha-3 chain): enables, ISS
- RAB13: enables, ISS
- TUFM: enables, ISS
- RAB2A: enables, ISS
- RAB3B: enables, ISS

Hsp70 protein binding (molecular function, GO:0030544)
- CYP1A1: enables, ISS
- CYP2E1: enables, ISS

Hsp90 protein binding (molecular function, GO:0051879)
- CYP1A1: enables, ISS
- CYP2E1: enables, ISS

IDP phosphatase activity (molecular function, GO:1990003)
- ENTPD5: enables, ISS

IgA binding (molecular function, GO:0019862)
- AMBP: enables, ISS

L-xylulose reductase (NADPH) activity (molecular function, GO:0050038)
- DCXR: enables, IDA PMID:11882650

N-acetylglucosamine kinase activity (molecular function, GO:0045127)
- NAGK (N-acetyl-D-glucosamine kinase): enables, ISS

N-acetyltransferase activity (molecular function, GO:0008080)
- SAT1 (Diamine acetyltransferase 1): enables, ISS

N-hydroxyarylamine O-acetyltransferase activity (molecular function, GO:0046990)
- NAT1 (Arylamine N-acetyltransferase 1): enables, IDA PMID:2009137; enables, IDA PMID:8081415
- NAT2 (Arylamine N-acetyltransferase 2): enables, ISS

NAD binding (molecular function, GO:0051287)
- ALDH2: enables, ISS PMID:12693930

NADH dehydrogenase (ubiquinone) activity (molecular function, GO:0008137)
- NDUFS1: enables, ISS
- NDUFS2: enables, ISS
- NDUFS3: enables, ISS

NADH pyrophosphatase activity (molecular function, GO:0035529)
- FLAD1: enables, ISS

RNA binding (molecular function, GO:0003723)
- IGHMBP2: enables, ISS
- CASP7: enables, ISS
- NCL: enables, ISS
- Wrap53: enables, ISS

RNA polymerase I core binding (molecular function, GO:0001042)
- ERBB2: enables, ISS

RNA polymerase I core promoter sequence-specific DNA binding (molecular function, GO:0001164)
- TBP: enables, ISS

RNA polymerase II cis-regulatory region sequence-specific DNA binding (molecular function, GO:0000978)
- CDX2: enables, ISS
- TP53: enables, ISS
- BMAL1: enables, ISS

RNA polymerase II general transcription initiation factor activity (molecular function, GO:0016251)
- TAF1: enables, IGI with UniProtKB:P21675 PMID:25412659

RNA polymerase II general transcription initiation factor binding (molecular function, GO:0001091)
- TBP: enables, IPI with UniProtKB:P21675 PMID:9660973

RNA polymerase II-specific DNA-binding transcription factor binding (molecular function, GO:0061629)
- NKX6-1: enables, IPI with UniProtKB:P52947 PMID:21108535

RNA polymerase III general transcription initiation factor activity (molecular function, GO:0000995)
- TBP: enables, ISS

S100 protein binding (molecular function, GO:0044548)
- FGF1: enables, ISS

Ser-tRNA(Ala) deacylase activity (molecular function, GO:0002196)
- Aars1: enables, ISS

UDP phosphatase activity (molecular function, GO:0045134)
- ENTPD5: enables, ISS

UTP binding (molecular function, GO:0002134)
- CAD: enables, IDA PMID:11986331

acetaldehyde dehydrogenase (NAD+) activity (molecular function, GO:0140087)
- ALDH1A1: enables, ISS
- ALDH2: enables, IDA PMID:8605194

actin binding (molecular function, GO:0003779)
- CAPZB (F-actin-capping protein subunit beta): enables, ISS

acyltransferase activity (molecular function, GO:0016746)
- DLST: enables, ISS

adenylate cyclase activator activity (molecular function, GO:0010856)
- GNAS: enables, ISS

alanine-tRNA ligase activity (molecular function, GO:0004813)
- Aars1: enables, ISS

alcohol dehydrogenase (NAD+) activity (molecular function, GO:0004022)
- ADH1: enables, ISS

aldehyde dehydrogenase (NAD+) activity (molecular function, GO:0004029)
- ALDH1A1: enables, ISS
- ALDH2: enables, ISS

aminoacyl-tRNA deacylase activity (molecular function, GO:0002161)
- Aars1: enables, ISS

aminobutyraldehyde dehydrogenase (NAD+) activity (molecular function, GO:0019145)
- ALDH1A1: enables, ISS

aminopeptidase activity (molecular function, GO:0004177)
- LAP3: enables, ISS

amyloid-beta binding (molecular function, GO:0001540)
- Q9ERB7: enables, ISS

antioxidant activity (molecular function, GO:0016209)
- AMBP: enables, ISS

arachidonate 5-lipoxygenase activity (molecular function, GO:0004051)
- ALOX5: enables, ISS

aralkylamine N-acetyltransferase activity (molecular function, GO:0004059)
- AANAT: enables, ISS

arylamine N-acetyltransferase activity (molecular function, GO:0004060)
- NAT1: enables, TAS PMID:2009137; enables, TAS PMID:8081415; enables, TAS PMID:7756838
- NAT2: enables, ISS

aspartate binding (molecular function, GO:0070335)
- CAD: enables, IDA PMID:19472

aspartate carbamoyltransferase activity (molecular function, GO:0004070)
- CAD: enables, IDA PMID:19472; enables, EXP PMID:9218000

aspartic-type endopeptidase activity (molecular function, GO:0004190)
- CASP7: enables, ISS

benzaldehyde dehydrogenase (NAD+) activity (molecular function, GO:0018479)
- ALDH1A1: enables, ISS

beta-adrenergic receptor kinase activity (molecular function, GO:0047696)
- GRK2: enables, ISS

beta2-adrenergic receptor activity (molecular function, GO:0004941)
- ADRB2: enables, ISS

bioactive lipid receptor activity (molecular function, GO:0045125)
- FFAR1: enables, ISS

cAMP binding (molecular function, GO:0030552)
- PRKAR1A: enables, ISS

cAMP-dependent protein kinase inhibitor activity (molecular function, GO:0004862)
- RAB13: enables, ISS

cAMP-dependent protein kinase regulator activity (molecular function, GO:0008603)
- PRKAR1A: enables, ISS

carbamoyl-phosphate synthase (ammonia) activity (molecular function, GO:0004087)
- CAD: enables, ISS

carbamoyl-phosphate synthase (glutamine-hydrolyzing) activity (molecular function, GO:0004088)
- CAD: enables, IDA PMID:19472; enables, EXP PMID:9218000

carbohydrate binding (molecular function, GO:0030246)
- ZP3: enables, ISS

carboxylesterase activity (molecular function, GO:0106435)
- ALDH2: enables, ISS

carboxypeptidase activity (molecular function, GO:0004180)
- LAP3: enables, ISS

cardiolipin binding (molecular function, GO:1901612)
- UCP1: enables, ISS

ceramide 1-phosphate transfer activity (molecular function, GO:1902388)
- MTTP: enables, ISS

ceramide binding (molecular function, GO:0097001)
- VDAC2: enables, ISS

chloride ion binding (molecular function, GO:0031404)
- Ace: enables, ISS

cholesterol binding (molecular function, GO:0015485)
- VDAC2: enables, ISS

cholesterol monooxygenase (side-chain-cleaving) activity (molecular function, GO:0008386)
- CYP11A1: enables, ISS

cholesterol transfer activity (molecular function, GO:0120020)
- CETP: enables, ISS
- STAR: enables, ISS
- MTTP: enables, ISS

chondroitin sulfate binding (molecular function, GO:0035374)
- AMBP: enables, ISS

chromatin binding (molecular function, GO:0003682)
- POLD1: enables, ISS
- HCFC1: enables, ISS
- NEUROD1: enables, ISS

cis-regulatory region sequence-specific DNA binding (molecular function, GO:0000987)
- NKX2-2: enables, ISS

citrate synthase activity (molecular function, GO:0036440)
- CS (Citrate synthase, mitochondrial): enables, ISS

collagen fibril binding (molecular function, GO:0098633)
- AMBP: enables, ISS

copper ion binding (molecular function, GO:0005507)
- PARK7: enables, ISS
- PRNP: enables, ISS

cupric ion binding (molecular function, GO:1903135)
- PRNP: enables, IMP PMID:19381258

cyclin-dependent protein kinase activity (molecular function, GO:0097472)
- CDK2 (Cyclin-dependent kinase 2): enables, ISS

cyclin-dependent protein serine/threonine kinase activity (molecular function, GO:0004693)
- CDK2: enables, ISS

cyclin-dependent protein serine/threonine kinase inhibitor activity (molecular function, GO:0004861)
- p15INK4b: enables, ISS

cysteine-type endopeptidase activity (molecular function, GO:0004197)
- CASP7: enables, ISS
- CASP3: enables, ISS

cytokine activity (molecular function, GO:0005125)
- inhba: enables, ISS

dAMP kinase activity (molecular function, GO:0047506)
- Ak1: enables, ISS

damaged DNA binding (molecular function, GO:0003684)
- POLD1: enables, ISS

diamine N-acetyltransferase activity (molecular function, GO:0004145)
- SAT1: enables, ISS

dihydrofolate reductase activity (molecular function, GO:0004146)
- DHFR: enables, ISS

dihydrolipoyl dehydrogenase (NADH) activity (molecular function, GO:0004148)
- DLD: enables, EXP PMID:15888450; enables, ISS

dihydrolipoyllysine-residue acetyltransferase activity (molecular function, GO:0004742)
- DLAT: enables, ISS

dihydrolipoyllysine-residue succinyltransferase activity (molecular function, GO:0004149)
- DLST: enables, ISS

dihydroorotase activity (molecular function, GO:0004151)
- CAD: enables, IDA PMID:19472; enables, EXP PMID:9218000

double-stranded DNA binding (molecular function, GO:0003690)
- SYCP1: enables, ISS

double-stranded DNA helicase activity (molecular function, GO:0036121)
- IGHMBP2: enables, ISS

endopeptidase activity (molecular function, GO:0004175)
- CASP3: enables, ISS

enterobactin binding (molecular function, GO:1903981)
- ALB (Albumin): enables, ISS

estrogen 16-alpha-hydroxylase activity (molecular function, GO:0101020)
- CYP1A2: enables, ISS
- CYP1A1: enables, ISS

estrogen 2-hydroxylase activity (molecular function, GO:0101021)
- CYP1A2: enables, ISS
- CYP1A1: enables, ISS

fibroblast growth factor receptor binding (molecular function, GO:0005104)
- FGF1: enables, ISS

follicle-stimulating hormone activity (molecular function, GO:0016913)
- CGA: enables, ISS

follicle-stimulating hormone receptor activity (molecular function, GO:0004963)
- FSHR: enables, ISS

glucosamine-6-phosphate deaminase activity (molecular function, GO:0004342)
- GNPDA1: enables, ISS

glutaminase activity (molecular function, GO:0004359)
- CAD: enables, ISS

glutathione transferase activity (molecular function, GO:0004364)
- GSTP1: enables, ISS
- GSTM5 (Glutathione S-transferase Mu 5): enables, ISS

glyceraldehyde-3-phosphate dehydrogenase (NAD+) (phosphorylating) activity (molecular function, GO:0004365)
- GAPDH: enables, ISS

glycerol-3-phosphate dehydrogenase (quinone) activity (molecular function, GO:0004368)
- GPD2 (Glycerol-3-phosphate dehydrogenase, mitochondrial): enables, ISS

glyoxalase (glycolic acid-forming) activity (molecular function, GO:1990422)
- PARK7: enables, ISS

growth factor activity (molecular function, GO:0008083)
- FGF1: enables, ISS

heme binding (molecular function, GO:0020037)
- CYP11A1: enables, ISS
- CYP1A2: enables, ISS
- CYP11B2: enables, ISS
- AMBP: enables, ISS
- CYP17A1: enables, ISS
- CYP2E1: enables, ISS

heparin binding (molecular function, GO:0008201)
- FGF1: enables, ISS

histidine-tRNA ligase activity (molecular function, GO:0004821)
- HARS1: enables, ISS

histone acetyltransferase activity (molecular function, GO:0004402)
- TAF1: enables, ISS

hormone activity (molecular function, GO:0005179)
- C9DFG2: enables, ISS
- IAPP: enables, ISS

hydroxymethylglutaryl-CoA reductase (NADPH) activity (molecular function, GO:0004420)
- HMGCR: enables, EXP PMID:8288583; enables, EXP PMID:8473286

identical protein binding (molecular function, GO:0042802)
- CS: enables, ISS
- PRNP: enables, IPI with UniProtKB:P04273 PMID:16352600; enables, IPI with UniProtKB:P04273 PMID:19805070; enables, IPI with UniProtKB:P04273 PMID:21041683
- SLC16A7: enables, ISS

integrin binding (molecular function, GO:0005178)
- FGF1: enables, ISS

intermediate filament binding (molecular function, GO:0019215)
- NES (Nestin): enables, IDA PMID:10092680

inward rectifier potassium channel activity (molecular function, GO:0005242)
- KCNJ6: enables, ISS

iron ion binding (molecular function, GO:0005506)
- ALOX5: enables, ISS
- SCD: enables, ISS

isocitrate dehydrogenase (NAD+) activity (molecular function, GO:0004449)
- IDH3A: enables, ISS

isopentenyl-diphosphate delta-isomerase activity (molecular function, GO:0004452)
- IDI1: enables, ISS

lactate transmembrane transporter activity (molecular function, GO:0015129)
- SLC16A7: enables, ISS

lactoperoxidase activity (molecular function, GO:0140825)
- LPO: enables, ISS

lipoprotein lipase activity (molecular function, GO:0004465)
- LPL (Lipoprotein lipase): enables, ISS

long-chain fatty acid binding (molecular function, GO:0036041)
- UCP1: enables, ISS

mRNA binding (molecular function, GO:0003729)
- PARK7: enables, ISS
- DHFR: enables, ISS

magnesium ion binding (molecular function, GO:0000287)
- IDH3A: enables, ISS
- TUFM: enables, ISS

mercury ion binding (molecular function, GO:0045340)
- PARK7: enables, ISS

metallodipeptidase activity (molecular function, GO:0070573)
- Ace: enables, ISS

metalloendopeptidase activity (molecular function, GO:0004222)
- Ace: enables, ISS

methyl-CpG binding (molecular function, GO:0008327)
- CDX2: enables, ISS

methylglyoxal synthase activity (molecular function, GO:0008929)
- TPI1 (Triosephosphate isomerase): enables, ISS

microtubule binding (molecular function, GO:0008017)
- GAPDH: enables, ISS

molecular condensate scaffold activity (molecular function, GO:0140693)
- TP53: enables, ISS

muramyl dipeptide kinase activity (molecular function, GO:0160047)
- NAGK: enables, ISS

norepinephrine binding (molecular function, GO:0051380)
- ADRB2: enables, ISS

nucleoside diphosphate kinase activity (molecular function, GO:0004550)
- Ak1: enables, ISS

nucleoside diphosphate phosphatase activity (molecular function, GO:0017110)
- ENTPD5: enables, ISS

nucleoside monophosphate kinase activity (molecular function, GO:0050145)
- Ak1: enables, ISS

nucleosomal DNA binding (molecular function, GO:0031492)
- RCC1: enables, ISS

ornithine decarboxylase inhibitor activity (molecular function, GO:0008073)
- OAZ1 (Ornithine decarboxylase antizyme 1): enables, ISS

oxidative phosphorylation uncoupler activity (molecular function, GO:0017077)
- UCP1: enables, ISS

oxidoreductase activity (molecular function, GO:0016491)
- SCD: enables, ISS

oxidoreductase activity, acting on NAD(P)H, heme protein as acceptor (molecular function, GO:0016653)
- AMBP: enables, ISS

oxidoreductase activity, acting on paired donors, with incorporation or reduction of molecular oxygen, reduced flavin or flavoprotein as one donor, and incorporation of one atom of oxygen (molecular function, GO:0016712)
- CYP1A2: enables, ISS
- CYP1A1: enables, ISS
- CYP2E1: enables, ISS

oxidoreductase activity, acting on the CH-CH group of donors, NAD or NADP as acceptor (molecular function, GO:0016628)
- Srd5a3: enables, ISS

oxoglutarate dehydrogenase (succinyl-transferring) activity (molecular function, GO:0004591)
- OGDH: enables, ISS

oxygen sensor activity (molecular function, GO:0019826)
- NDUFS2: enables, ISS

oxysterol binding (molecular function, GO:0008142)
- VDAC2: enables, ISS

palmitoyl-CoA 9-desaturase activity (molecular function, GO:0032896)
- SCD: enables, ISS

peptidase activity (molecular function, GO:0008233)
- PARK7: enables, ISS
- Ace: enables, ISS

peptide lactyltransferase (ATP-dependent) activity (molecular function, GO:0141207)
- Aars1: enables, ISS

peptidyl-cysteine S-nitrosylase activity (molecular function, GO:0035605)
- GAPDH: enables, ISS

peptidyl-dipeptidase activity (molecular function, GO:0008241)
- Ace: enables, ISS

peroxidase activity (molecular function, GO:0004601)
- LPO: enables, ISS; enables, ISS (has input hydrogen peroxide; has input thiocyanate; has output water; has output hypothiocyanous acid)

phenylacetaldehyde dehydrogenase (NAD+) activity (molecular function, GO:0008957)
- ALDH2: enables, ISS

phosphatidylcholine binding (molecular function, GO:0031210)
- VDAC2: enables, ISS

phosphatidylcholine transfer activity (molecular function, GO:0120019)
- MTTP: enables, ISS

phosphatidylethanolamine transfer activity (molecular function, GO:1904121)
- MTTP: enables, ISS

phospholipid transfer activity (molecular function, GO:0120014)
- MTTP: enables, ISS

phosphopyruvate hydratase activity (molecular function, GO:0004634)
- ENO1: enables, ISS

polyprenal reductase activity (molecular function, GO:0160198)
- Srd5a3: enables, ISS

polyubiquitin modification-dependent protein binding (molecular function, GO:0031593)
- Babam2: enables, ISS

promoter-specific chromatin binding (molecular function, GO:1990841)
- ISL1: enables, ISS
- TP53: enables, ISS

protein binding (molecular function, GO:0005515)
- PRNP: enables, IPI with UniProtKB:Q8CJG0 PMID:22484317
- ADRA1B: enables, IPI with UniProtKB:O35796 PMID:10409668
- HSPA5: enables, IPI with UniProtKB:P27958-PRO_0000037569, UniProtKB:P27958-PRO_0000037570 PMID:9557669; enables, IPI with UniProtKB:P27958-PRO_0000037569 PMID:9557669; enables, IPI with UniProtKB:P27958-PRO_0000037570 PMID:9557669
- CNX: enables, IPI with UniProtKB:P27958-PRO_0000037569, UniProtKB:P27958-PRO_0000037570 PMID:9557669; enables, IPI with UniProtKB:P27958-PRO_0000037569 PMID:9557669; enables, IPI with UniProtKB:P27958-PRO_0000037570 PMID:9557669
- Derl1 (Derlin): enables, IPI with UniProtKB:P13569 PMID:18555783
- TMED10: enables, IPI with UniProtKB:P13987 PMID:20427317; enables, IPI with UniProtKB:Q15363 PMID:20427317

protein deglycase activity (molecular function, GO:0036524)
- PARK7: enables, ISS; NOT enables, ISS

protein disulfide isomerase activity (molecular function, GO:0003756)
- PDIA6: enables, ISS
- PDIA3: enables, ISS

protein domain specific binding (molecular function, GO:0019904)
- HSPA5: enables, IPI with UniProtKB:Q9DC23 PMID:12446677

protein heterodimerization activity (molecular function, GO:0046982)
- TCF12: enables, ISS
- TCF3: enables, ISS
- ADRA1B: enables, ISS
- MTTP: enables, ISS

protein homodimerization activity (molecular function, GO:0042803)
- inhbb: enables, ISS
- Q9ERB7: enables, ISS
- PARK7: enables, ISS
- AMBP: enables, ISS
- CRYAB: enables, ISS
- APOAI (Apolipoprotein A-I): enables, ISS
- HARS1: enables, ISS
- TCF3: enables, ISS
- TPI1: enables, ISS

protein kinase activity (molecular function, GO:0004672)
- CAD: enables, IDA PMID:11986331

protein kinase binding (molecular function, GO:0019901)
- p15INK4b: enables, ISS

protein sequestering activity (molecular function, GO:0140311)
- CLU: enables, ISS

protein serine kinase activity (molecular function, GO:0106310)
- Hipk2: enables, EXP PMID:10702310
- CDK2: enables, ISS

protein serine/threonine kinase activity (molecular function, GO:0004674)
- TAF1: enables, ISS
- Hipk2: enables, ISS

protein tyrosine phosphatase activity (molecular function, GO:0004725)
- CDC25C: enables, ISS

proton-transporting ATP synthase activity, rotational mechanism (molecular function, GO:0046933)
- ATP5F1B: enables, ISS

proton-transporting ATPase activity, rotational mechanism (molecular function, GO:0046961)
- ATP6V1A: enables, ISS

purine ribonucleotide binding (molecular function, GO:0032555)
- UCP1: enables, ISS

pyruvate dehydrogenase (acetyl-transferring) activity (molecular function, GO:0004739)
- PDHB: enables, ISS; contributes to, ISS

pyruvate transmembrane transporter activity (molecular function, GO:0050833)
- SLC16A7: enables, IDA PMID:7829520; enables, ISS

receptor ligand activity (molecular function, GO:0048018)
- ZP3: enables, ISS
- FGL1: enables, ISS
- IAPP: enables, ISS

retinal dehydrogenase (NAD+) activity (molecular function, GO:0001758)
- ALDH1A1: enables, ISS

ribonucleoprotein complex binding (molecular function, GO:0043021)
- MDM2: enables, ISS

ribonucleoside-diphosphate reductase activity, thioredoxin disulfide as acceptor (molecular function, GO:0004748)
- RRM2: enables, ISS

ribosome binding (molecular function, GO:0043022)
- IGHMBP2: enables, ISS

sequence-specific DNA binding (molecular function, GO:0043565)
- ISL1: enables, ISS
- ESR1: enables, ISS
- BMAL1: enables, ISS

serine-type endopeptidase inhibitor activity (molecular function, GO:0004867)
- AMBP: enables, ISS

signaling receptor binding (molecular function, GO:0005102)
- Q9ERB7: enables, ISS
- C9DFG2: enables, ISS

single-stranded DNA binding (molecular function, GO:0003697)
- IGHMBP2: enables, ISS

single-stranded RNA binding (molecular function, GO:0003727)
- IGHMBP2: enables, ISS

stearoyl-CoA 9-desaturase activity (molecular function, GO:0004768)
- SCD: enables, ISS

steroid 11-beta-monooxygenase activity (molecular function, GO:0004507)
- CYP11B2: enables, ISS

steroid 17-alpha-monooxygenase activity (molecular function, GO:0004508)
- CYP17A1: enables, ISS

steroid Delta-isomerase activity (molecular function, GO:0004769)
- HSD3B1: enables, ISS
- HSD3B2: enables, ISS

steroid binding (molecular function, GO:0005496)
- ESR1: enables, ISS
- SERPINA6 (Corticosteroid-binding globulin): enables, ISS

structural constituent of cytoskeleton (molecular function, GO:0005200)
- VIM: enables, ISS

structural constituent of egg coat (molecular function, GO:0035804)
- ZP3: enables, ISS

structural constituent of muscle (molecular function, GO:0008307)
- KRT19 (Keratin, type I cytoskeletal 19): enables, ISS

succinate dehydrogenase (quinone) activity (molecular function, GO:0008177)
- SDHA: contributes to, ISS

succinate-CoA ligase (ADP-forming) activity (molecular function, GO:0004775)
- Sucla2: enables, ISS

symporter activity (molecular function, GO:0015293)
- SLC16A7: enables, IDA PMID:7829520

tRNA binding (molecular function, GO:0000049)
- IGHMBP2: enables, ISS

telomerase RNA binding (molecular function, GO:0070034)
- Wrap53: enables, ISS

telomeric repeat DNA binding (molecular function, GO:0042162)
- NCL: enables, ISS

thiamine pyrophosphate binding (molecular function, GO:0030976)
- OGDH: enables, ISS

thiocyanate peroxidase activity (molecular function, GO:0036393)
- LPO: enables, ISS

thioredoxin-dependent peroxiredoxin activity (molecular function, GO:0140824)
- PRDX5: enables, ISS

transcription cis-regulatory region binding (molecular function, GO:0000976)
- BMAL1: enables, ISS

transcription coactivator activity (molecular function, GO:0003713)
- HCFC1: enables, IMP PMID:9087427

transforming growth factor beta receptor binding (molecular function, GO:0005160)
- Q9ERB7: enables, ISS

translation elongation factor activity (molecular function, GO:0003746)
- TUFM: enables, ISS

translation termination factor activity (molecular function, GO:0008079)
- ETF1: enables, ISS

transmembrane protein transporter activity (molecular function, GO:0008320)
- TMED10: enables, ISS

transmembrane transporter binding (molecular function, GO:0044325)
- A5X380: enables, IDA (has input PR:000001044) PMID:18555783

triglyceride transfer activity (molecular function, GO:0140344)
- MTTP: enables, ISS

triose-phosphate isomerase activity (molecular function, GO:0004807)
- TPI1: enables, ISS

type II transforming growth factor beta receptor binding (molecular function, GO:0005114)
- Q9ERB7: enables, ISS

type III transforming growth factor beta receptor binding (molecular function, GO:0034714)
- Q9ERB7: enables, ISS

ubiquitin binding (molecular function, GO:0043130)
- MDM2: enables, ISS

ubiquitin protein ligase activity (molecular function, GO:0061630)
- MDM2: enables, ISS

voltage-gated monoatomic ion channel activity (molecular function, GO:0005244)
- VDAC2: enables, ISS (has input chloride; has input potassium(1+))

zinc ion binding (molecular function, GO:0008270)
- MT2: enables, ISS
- CAD: enables, ISS

'de novo' post-translational protein folding (biological process, GO:0051084)
- ENTPD5: acts upstream of positive effect, ISS

'de novo' pyrimidine nucleobase biosynthetic process (biological process, GO:0006207)
- CAD: acts upstream of or within, IC PMID:19472; involved in, IDA PMID:19472

2-oxoglutarate metabolic process (biological process, GO:0006103)
- OGDH: involved in, ISS
- DLST: involved in, ISS

B cell activation (biological process, GO:0042113)
- PHB1: involved in, ISS

B cell lineage commitment (biological process, GO:0002326)
- TCF3: involved in, ISS

C21-steroid hormone biosynthetic process (biological process, GO:0006700)
- CYP11A1: involved in, ISS

COPI-coated vesicle budding (biological process, GO:0035964)
- TMED10: involved in, ISS

Cajal body organization (biological process, GO:0030576)
- Wrap53: involved in, ISS

D-glucosamine catabolic process (biological process, GO:0006043)
- GNPDA1: involved in, ISS

DNA damage response (biological process, GO:0006974)
- TP53: involved in, ISS

DNA repair (biological process, GO:0006281)
- PARK7: involved in, ISS

DNA synthesis involved in DNA repair (biological process, GO:0000731)
- POLD1: involved in, ISS

ERAD pathway (biological process, GO:0036503)
- Sel1l: involved in, ISS
- HSP90B1: involved in, ISS

G protein-coupled receptor signaling pathway (biological process, GO:0007186)
- FSHR: involved in, ISS
- CGA: involved in, ISS

G2/M transition of mitotic cell cycle (biological process, GO:0000086)
- CCNA2: involved in, ISS

GABA shunt (biological process, GO:0006540)
- ALDH1A1: involved in, ISS

Golgi organization (biological process, GO:0007030)
- RAB2A: involved in, ISS

L-glutamine catabolic process (biological process, GO:0006543)
- CAD: involved in, IDA PMID:19472

L-valine catabolic process (biological process, GO:0006574)
- HIBADH: involved in, ISS

N-terminal protein amino acid acetylation (biological process, GO:0006474)
- AANAT: involved in, ISS

RNA folding (biological process, GO:0034337)
- Wrap53: involved in, ISS

S-shaped body morphogenesis (biological process, GO:0072050)
- Lhx1: involved in, ISS

T-helper 17 type immune response (biological process, GO:0072538)
- PHB1: involved in, ISS

UDP catabolic process (biological process, GO:0006256)
- ENTPD5: involved in, ISS

UDP-N-acetylglucosamine biosynthetic process (biological process, GO:0006048)
- GNPDA1: involved in, ISS

UDP-alpha-D-glucose metabolic process (biological process, GO:0006011)
- ENTPD5: acts upstream of positive effect, ISS

activation of protein kinase B activity (biological process, GO:0032148)
- FGF1: involved in, ISS

activin receptor signaling pathway (biological process, GO:0032924)
- inhbb: involved in, ISS
- inhba: involved in, ISS

adaptive thermogenesis (biological process, GO:1990845)
- UCP1: involved in, ISS

adenylate cyclase-activating G protein-coupled receptor signaling pathway (biological process, GO:0007189)
- TACR2: involved in, ISS
- GNAS: involved in, ISS

adenylate cyclase-activating adrenergic receptor signaling pathway (biological process, GO:0071880)
- ADRB2: involved in, ISS
- GNAS: involved in, ISS

adenylate cyclase-inhibiting adrenergic receptor signaling pathway (biological process, GO:0071881)
- ADRB2: involved in, ISS

alanyl-tRNA aminoacylation (biological process, GO:0006419)
- Aars1: involved in, ISS

aldehyde catabolic process (biological process, GO:0046185)
- ALDH2: involved in, ISS

aldosterone biosynthetic process (biological process, GO:0032342)
- CYP11B2: involved in, ISS

amacrine cell differentiation (biological process, GO:0035881)
- NEUROD1: involved in, ISS

amylin receptor signaling pathway (biological process, GO:0097647)
- IAPP: involved in, ISS

amyloid fibril formation (biological process, GO:1990000)
- PRNP: involved in, EXP PMID:19913031
- CD36: involved in, ISS

anatomical structure formation involved in morphogenesis (biological process, GO:0048646)
- Lhx1: involved in, ISS

anatomical structure morphogenesis (biological process, GO:0009653)
- Lhx1: involved in, ISS

androgen biosynthetic process (biological process, GO:0006702)
- HSD3B2: involved in, ISS

angiotensin maturation (biological process, GO:0002003)
- Ace: involved in, ISS

anterior commissure morphogenesis (biological process, GO:0021960)
- NFIB: involved in, ISS

anterior/posterior axis specification (biological process, GO:0009948)
- Lhx1: involved in, ISS

anterior/posterior pattern specification (biological process, GO:0009952)
- Lhx1: involved in, ISS

apoptotic process (biological process, GO:0006915)
- MDM2: involved in, ISS

autophagosome-lysosome fusion (biological process, GO:0061909)
- RAB2A: involved in, ISS

Organism: Mesocricetus auratus
